TOR1A (Homo sapiens): relations recorded in curated interaction databases

TOR1A interacts with ABHD17C (IntAct) [PMID 32814053]; AP2B1 (IntAct) [PMID 32814053]; APOD (IntAct/BioGRID) [PMID 28514442, 33961781]; APP (IntAct) [PMID 32814053]; ASIC4 (IntAct) [PMID 32814053]; ASPHD2 (BioGRID) [PMID 26186194, 33961781]; ATP2B2 (IntAct/BioGRID) [PMID 28514442, 33961781]; ATP5IF1 (IntAct) [PMID 32814053]; AURKB (BioGRID) [PMID 31586073]; BAGE2 (BioGRID) [PMID 33961781]; BRD2 (BioGRID) [PMID 30554943]; BRD3 (BioGRID) [PMID 30554943]; BRD4 (BioGRID) [PMID 30554943]; BRI3BP (BioGRID) [PMID 33961781]; BTF3 (BioGRID) [PMID 35271311]; C1GALT1C1 (IntAct/BioGRID) [PMID 28514442]; CALR3 (BioGRID) [PMID 34079125]; CANX (BioGRID) [PMID 19651773, 23569223, 26186194, 33961781, 35271311]; CDC23 (IntAct) [PMID 32814053]; CEP55 (IntAct) [PMID 32814053]; CGREF1 (BioGRID) [PMID 33961781]; CHMP6 (IntAct) [PMID 32814053]; CLEC2B (IntAct) [PMID 32814053]; CLEC3A (IntAct/BioGRID) [PMID 28514442]; CLGN (BioGRID) [PMID 33961781].
TOR1A interacts with CLIC1 (BioGRID) [PMID 35831314]; CLU (IntAct/BioGRID) [PMID 28514442, 33961781]; CNIH4 (IntAct/BioGRID) [PMID 17353931]; COPS3 (IntAct) [PMID 32814053]; COPS4 (IntAct/BioGRID) [PMID 21102408]; CTNNB1 (IntAct) [PMID 32814053]; CUL7 (BioGRID) [PMID 24711643]; DAZ3 (IntAct) [PMID 32814053]; DDX20 (IntAct) [PMID 32814053]; DELE1 (IntAct) [PMID 32814053]; DGKQ (IntAct/BioGRID) [PMID 30021884]; DHCR7 (IntAct/BioGRID) [PMID 17353931]; DNAJC3 (BioGRID) [PMID 33957083]; DNTTIP1 (IntAct) [PMID 32814053]; DYNC1H1 (IntAct/BioGRID) [PMID 17353931]; ELAVL1 (BioGRID) [PMID 19322201]; ERAL1 (IntAct) [PMID 32814053]; EVL (IntAct) [PMID 32814053]; FAM20B (BioGRID) [PMID 26186194]; FBXO2 (BioGRID) [PMID 22917612]; FOXR1 (IntAct) [PMID 32814053]; GGH (BioGRID) [PMID 33961781]; GOLPH3L (IntAct) [PMID 32814053]; H2AX (IntAct/BioGRID) [PMID 20000738]; H2AZ1 (IntAct) [PMID 32814053].
TOR1A interacts with HCFC1 (IntAct) [PMID 28486698]; HLA-A (IntAct) [PMID 28514442]; HPN (BioGRID) [PMID 33961781]; HSCB (IntAct/BioGRID) [PMID 28380382]; HSD11B1 (BioGRID) [PMID 26186194, 33961781]; IGFBP4 (IntAct) [PMID 32814053]; IQSEC1 (IntAct) [PMID 32814053]; IQUB (IntAct) [PMID 32814053]; KAT5 (IntAct) [PMID 32814053]; KLHL14 (BioGRID) [PMID 19535332]; KRTAP10-7 (IntAct/BioGRID) [PMID 25416956, 25910212]; KRTAP19-1 (IntAct) [PMID 32814053]; LMNA (BioGRID) [PMID 8324822]; LRRC59 (BioGRID) [PMID 34079125]; LRRC7 (IntAct/HPRD) [PMID 15767459]; MDFI (IntAct/BioGRID) [PMID 32296183]; METTL9 (BioGRID) [PMID 33961781]; MGARP (IntAct) [PMID 32814053]; MGST3 (BioGRID) [PMID 33961781]; MNDA (IntAct) [PMID 32814053]; MRFAP1 (IntAct) [PMID 32814053]; MSH5 (IntAct) [PMID 32814053]; NME4 (IntAct) [PMID 32814053]; OPTN (IntAct) [PMID 32814053]; PARK7 (IntAct) [PMID 32814053].
TOR1A interacts with PDZK1IP1 (IntAct) [PMID 32814053]; PIK3R1 (IntAct) [PMID 32814053]; PIP (IntAct/BioGRID) [PMID 32814053, 33961781]; PRDM1 (IntAct) [PMID 32814053]; PRPH2 (BioGRID) [PMID 33961781]; RAB38 (IntAct) [PMID 32814053]; RAB3IP (IntAct) [PMID 32814053]; RANBP9 (HPRD) [PMID 15767459]; RER1 (BioGRID) [PMID 35271311]; RMDN3 (BioGRID) [PMID 33961781]; SCAPER (IntAct) [PMID 32814053]; SDF2L1 (BioGRID) [PMID 33961781]; SEC61B (BioGRID) [PMID 34079125]; SEPTIN2 (IntAct) [PMID 32814053]; SLC52A3 (IntAct) [PMID 32814053]; SMARCB1 (IntAct) [PMID 32814053]; SNAPIN (BioGRID) [PMID 21102408]; SNCA (BioGRID/HPRD) [PMID 11438481]; SPATA12 (IntAct) [PMID 32814053]; SPPL2B (IntAct/BioGRID) [PMID 28514442, 33961781]; ST14 (BioGRID) [PMID 33961781]; STON2 (BioGRID) [PMID 21102408]; STX11 (IntAct) [PMID 32814053]; SYNE3 (BioGRID) [PMID 34079125]; TCTN1 (IntAct/BioGRID) [PMID 26638075].
TOR1A interacts with TEX29 (IntAct/BioGRID) [PMID 26186194, 28514442, 33961781]; TGM2 (IntAct) [PMID 32814053]; TGOLN2 (BioGRID) [PMID 35696571]; THAP1 (IntAct) [PMID 28486698]; TMEM106A (BioGRID) [PMID 33961781]; TMEM106B (BioGRID) [PMID 33545068]; TMPRSS13 (BioGRID) [PMID 33961781]; TOR1AIP1 (IntAct/DIP/BioGRID) [PMID 15767459, 19651773, 20457914, 20861018, 23569223, 25352667]; TOR1AIP2 (IntAct/BioGRID) [PMID 15767459, 19339278, 19651773, 20861018, 23569223, 25352667 and 2 more]; TOR1B (BioGRID/HPRD) [PMID 15147511, 33961781]; TOR2A (BioGRID) [PMID 26186194, 33961781]; TOR3A (BioGRID) [PMID 19651773]; TRAF4 (IntAct) [PMID 32814053]; TRIM67 (BioGRID) [PMID 36215168]; TRNAU1AP (IntAct) [PMID 32814053]; VAPA (BioGRID) [PMID 34079125]; VIRMA (BioGRID) [PMID 29507755]; ZNG1C (IntAct) [PMID 32814053].
TOR1A is in a complex with TOR1AIP1 (CORUM) [PMID 15767459]; TOR1B (CORUM) [PMID 15147511].